gamma-tubulin large complex
Homo sapiens, Harmonizome dataset GO Cellular Component Annotations

A complex of gamma tubulin and associated proteins thought to be formed by multimerization of gamma-tubulin small complexes. An example of this structure is found in Schizosaccharomyces pombe. (Gene Ontology, GO_0000931)

Link: http://amigo.geneontology.org/amigo/term/GO:0000931
Set type: cellular component
Association: gene-cellular component associations from curated gene annotations
Measurement: association by literature curation

Genes (7):
BRCA1, MZT1, MZT2A, MZT2B, TUBGCP4, TUBGCP5, TUBGCP6
